Organism: Mus musculus
Source: Mouse Genome Informatics, Mammalian Phenotype annotations of single-gene genotypes

Genes whose perturbation gives this phenotype (4):
- Arf6 (ARF GTPase 6): Arf6<tm1Yaka>/Arf6<tm1Yaka> PMID:16880525
- Foxp3 (forkhead box P3): Foxp3<sf>/Y PMID:2053595
- Foxm1 (forkhead box M1): Foxm1<tm1.1Rhc>/Foxm1<tm1.1Rhc> PMID:15531365
- Pilra (paired immunoglobin-like type 2 receptor alpha): Pilra<tm1Osb>/Pilra<tm1Osb> PMID:23142774

Phenotype: abnormal hepatic cord morphology
any structural anomaly of the three-dimensional arrangement formed by plates of hepatocytes, usually one cell thick, that radiates from the center of the liver lobule; hepatic laminae are highly branched, irregular structures bordered by endothelial lined vascular spaces called hepatic sinusoids
Identifier: MP:0012246
Synonyms: abnormal hepatic lamina morphology; abnormal hepatic laminae; abnormal lamina hepatica morphology; abnormal liver cell plate morphology
Parent terms: is a abnormal liver morphology
